AAAGUGC
Gallus gallus, miEAA, miRBase Seed family mature

microRNAs (4):
gga-miR-106-5p, gga-miR-17-5p, gga-miR-20b-5p, gga-miR-20a-5p
